Relations of Homo sapiens TMEM179 in MSigDB transcription factor motif sets, through Pathway Commons

TMEM179 has its expression controlled by GATA1; LEF1; LHX3; NRF1; POU3F2; POU6F1; REST; RUNX1; SRY; VSX1.